Organism: Candidozyma auris
Source: Gene Ontology annotations
Aspect: molecular function
Evidence codes: IEA electronic annotation

Genes annotated directly (3):
- B9J08_000353: enables, IEA
- B9J08_001776: enables, IEA
- B9J08_002484: enables, IEA

Further genes annotated to more specific terms (29):
B9J08_000692, B9J08_004677, CJI97_004097, CJI97_004722, IRA2, B9J08_004729, CJI97_005019, B9J08_002623, B9J08_003624, B9J08_000060, B9J08_000587, CDC25, CJI97_000443, CJI97_002365, CJI97_003380, CJI97_005530, CJI97_000066, B9J08_003212, CJI97_004528, CJI97_003287, B9J08_004906, B9J08_003995, B9J08_005377, CJI97_000582, B9J08_001739,
B9J08_004762, B9J08_004178, CJI97_002635, B9J08_005447

GO term: GTPase regulator activity
Binds to and modulates the activity of a GTPase.
Identifier: GO:0030695
Parent terms: is a nucleoside-triphosphatase regulator activity
Child terms with annotated genes: guanyl-nucleotide exchange factor activity (12); GDP-dissociation inhibitor activity (5); GTPase activator activity (12)
